lung parenchyma
Mus musculus, Alliance of Genome Resources curated wild-type expression

Identifier: EMAPA:35522
Parent terms: part of lung
Child terms with annotated genes: lung alveolar parenchyma (1)
Aspect: anatomical structure

Genes expressed here (37):
- Qsox1 (quiescin Q6 sulfhydryl oxidase 1): (TS21, immunohistochemistry) PMID:18034316; (TS24, immunohistochemistry) PMID:18034316
- Edn1 (endothelin 1): (TS21, RNA in situ) PMID:8575440; (TS26, RNA in situ) PMID:8575440
- Ager (advanced glycosylation end product-specific receptor): (TS24, immunohistochemistry) PMID:19679874
- Atp1a1 (ATPase, Na+/K+ transporting, alpha 1 polypeptide): (TS24, RNA in situ) PMID:8203495
- Acta2 (actin alpha 2, smooth muscle, aorta): (TS28, immunohistochemistry) PMID:21956870
- Hmgb1 (high mobility group box 1): (TS24, immunohistochemistry) PMID:19679874
- Epas1 (endothelial PAS domain protein 1): (TS28, RNA in situ) PMID:9178256; (TS23, RNA in situ) PMID:9178256
- Lox (lysyl oxidase): (TS21, RNA in situ) PMID:12524683
- Tgfbr2 (transforming growth factor, beta receptor II): (TS23, RNA in situ) PMID:8541216; (TS21, RNA in situ) PMID:8541216
- Lrp1 (low density lipoprotein receptor-related protein 1): (TS23, RNA in situ) PMID:7514554
- Lrpap1 (low density lipoprotein receptor-related protein associated protein 1): (TS23, RNA in situ) PMID:7514554
- Pald1 (phosphatase domain containing, paladin 1): (TS28, knock-in reporter) PMID:22354871
- Sod2 (superoxide dismutase 2, mitochondrial): (TS23, immunohistochemistry) PMID:21710439; (TS22, immunohistochemistry) PMID:21710439; 10 more
- Csrp1 (cysteine and glycine-rich protein 1): (TS23, RNA in situ) PMID:9815145
- Fbn1 (fibrillin 1): (TS21, RNA in situ) PMID:7744963; (TS24, RNA in situ) PMID:7744963
- Cd2ap (CD2-associated protein): (TS23, immunohistochemistry) PMID:18177421
- Gja5 (gap junction protein, alpha 5): (TS26, immunohistochemistry) PMID:12435353
- Gpx1 (glutathione peroxidase 1): (TS28, immunohistochemistry) PMID:22326323
- Gata5 (GATA binding protein 5): (TS24, RNA in situ) PMID:9119112; (TS26, RNA in situ) PMID:9119112
- Cenpu (centromere protein U): (TS23, RNA in situ) PMID:23724000
- Mfap2 (microfibrillar-associated protein 2): (TS21, RNA in situ) PMID:8262979
- Gprc5a (G protein-coupled receptor, family C, group 5, member A): (TS28, knock-in reporter) PMID:15677768; (TS26, RNA in situ) PMID:15677768
- Tcf21 (transcription factor 21): (TS26, RNA in situ) PMID:9733105; (TS22, RNA in situ) PMID:9733105
- Vegfd (vascular endothelial growth factor D): (TS25, RNA in situ) PMID:10208880
- Eln (elastin): (TS26, RNA in situ) PMID:10970822; (TS25, RNA in situ) PMID:10970822; 1 more
- Lpcat1 (lysophosphatidylcholine acyltransferase 1): (TS21, RNA in situ) PMID:16864775
- Gpx4 (glutathione peroxidase 4): (TS28, immunohistochemistry) PMID:22326323; (TS27, immunohistochemistry) PMID:22326323
- Pgap2 (post-GPI attachment to proteins 2): (TS24, knock-in reporter) PMID:31232685
- Csrp2 (cysteine and glycine-rich protein 2): (TS21, RNA in situ) PMID:11748300
- Krit1 (KRIT1, ankyrin repeat containing): (TS26, RNA in situ) PMID:12204286; (TS28, RNA in situ) PMID:12204286; 2 more
- Gata6 (GATA binding protein 6): (TS26, RNA in situ) PMID:9119112
- Sod1 (superoxide dismutase 1, soluble): (TS26, immunohistochemistry) PMID:18716442; (TS25, immunohistochemistry) PMID:18716442; 4 more
- Aldh1a1 (aldehyde dehydrogenase family 1, subfamily A1): (TS24, RNA in situ) PMID:11744377
- Ahr (aryl-hydrocarbon receptor): (TS21, RNA in situ) PMID:9545558
- Sftpc (surfactant associated protein C): (TS26, RNA in situ) PMID:10479457; (TS21, RNA in situ) PMID:16864775
- F2r (coagulation factor II thrombin receptor): (TS24, RNA in situ) PMID:8291612
- Skil (SKI-like proto-oncogene): (TS27, RNA in situ) PMID:8834472

Further genes annotated to more specific terms (1):
Ostf1
